phosphatidylcholine biosynthetic process
Homo sapiens, Harmonizome dataset GO Biological Process Annotations 2023

The chemical reactions and pathways resulting in the formation of phosphatidylcholines, any of a class of glycerophospholipids in which the phosphatidyl group is esterified to the hydroxyl group of choline. (Gene Ontology, GO_0006656)

Link: http://amigo.geneontology.org/amigo/term/GO_0006656
Set type: biological process
Association: gene-biological process associations from curated gene annotations
Measurement: association by literature curation

Genes (20):
ABHD3 LCAT CHKB PCYT1B MUC1 SLC44A4 PCYT1A MFSD2A APOA1 SLC27A1 APOA2 LPCAT3 GPAT4 SLC44A5 CHKA SLC44A1 SLC44A2 SLC44A3 CHPT1 CHAT
